Organism: Homo sapiens
Source: Gene Ontology annotations
Aspect: biological process
Evidence codes: IBA biological aspect of ancestor; IDA direct assay; IEA electronic annotation; ISS sequence or structural similarity

Genes annotated directly (5):
- CRHR1 (corticotropin releasing hormone receptor 1): involved in, IDA PMID:18292205; IEA
- CRHR2 (corticotropin releasing hormone receptor 2): involved in, IEA
- NR4A1 (nuclear receptor subfamily 4 group A member 1): involved in, ISS; IBA; IEA
- NR4A2 (nuclear receptor subfamily 4 group A member 2): involved in, ISS; IBA; IEA
- NR4A3 (nuclear receptor subfamily 4 group A member 3): involved in, ISS; IBA; IEA

GO term: cellular response to corticotropin-releasing hormone stimulus
Any process that results in a change in state or activity of a cell (in terms of movement, secretion, enzyme production, gene expression, etc.) as a result of a corticotropin-releasing hormone stimulus. Corticotropin-releasing hormone is a peptide hormone involved in the stress response.
Identifier: GO:0071376
Synonyms: cellular response to corticoliberin stimulus; cellular response to corticotropin-releasing factor stimulus; cellular response to CRF stimulus; cellular response to CRH stimulus
Parent terms: is a response to corticotropin-releasing hormone; is a cellular response to peptide hormone stimulus
